Organism: Schizosaccharomyces pombe
Source: PomBase single-locus phenotype annotations

Genes whose perturbation gives this phenotype (1):
- mal3 (microtubule-binding protein Mal3): mal3delta (deletion, microscopy) PMID:23755176

Phenotype: abolished nuclear congression during mating
A cellular process phenotype in which karyogamy involved in conjugation with cellular fusion does not occur because the nuclei fail to come in physical contact.
Identifier: FYPO:0007989
Parent terms: is a abnormal nuclear congression during mating
